Organism: Drosophila melanogaster
Source: Gene Ontology annotations
Aspect: molecular function
Evidence codes: IDA direct assay

Genes annotated directly (1):
- Cyp6g2 (Cytochrome P450 6g2): enables, IDA PMID:38741075

GO term: farnesoate epoxidase activity
Catalysis of the reaction: (2E,6E)-farnesoate + O2 + reduced [NADPH--hemoprotein reductase] = H+ + H2O + juvenile hormone III carboxylate + oxidized [NADPH--hemoprotein reductase].
Identifier: GO:0120512
Parent terms: is a oxidoreductase activity, acting on paired donors, with incorporation or reduction of molecular oxygen, reduced flavin or flavoprotein as one donor, and incorporation of one atom of oxygen
